Compounds and their targets, DrugCentral
Organism: Homo sapiens

incadronic acid: FDPS (inhibitor; mechanism of action; pIC50 7.523; enzyme)
pamidronic acid: FDPS (inhibitor; mechanism of action; pKi 7.25; enzyme)
alendronic acid: FDPS (inhibitor; mechanism of action; pKi 7.35; enzyme); FNTB (pIC50 7.301; enzyme)
ibandronic acid: FDPS (inhibitor; mechanism of action; pKi 8.44; enzyme); GGPS1 (pIC50 4.1; enzyme)
risedronic acid: FDPS (inhibitor; mechanism of action; pKi 9.44; enzyme)
minodronic acid: FDPS (pIC50 8.52; enzyme); GGPS1 (pKi 5.74; enzyme)
sodium pyrophosphate: FDPS (pKi 4.53; enzyme)
neridronic acid: FDPS (pKi 7.2; enzyme)
burosumab: FGF23 (antibody binding; mechanism of action; secreted)
palifermin: FGFR2 (agonist; mechanism of action; kinase)
zotarolimus: FKBP1A (inhibitor; pIC50 8.55; enzyme); MTOR (pIC50 8.48; kinase)
piflufolastat F-18: FOLH1 (binding agent; mechanism of action; enzyme)
chenodiol: FPR1 (antagonist; pKi 4; gpcr); NR1H4 (agonist; mechanism of action; pEC50 5.47; nuclear hormone receptor); GPBAR1 (agonist; pEC50 5.4; gpcr)
deoxycholic acid: FPR1 (antagonist; pKi 4; gpcr); NR1H4 (pEC50 4.35; nuclear hormone receptor); GPBAR1 (agonist; pEC50 6.2; gpcr)
follitropin: FSHR (agonist; mechanism of action; gpcr)
corifollitropin alfa: FSHR (agonist; mechanism of action; gpcr)
epirubicin: FYN (pIC50 5.286; kinase)
nitrofurazone: G6PD (enzyme)
aldesulfone: G6PD (enzyme)
nitrofurantoin: G6PD (enzyme); CISD1 (pKi 6.09; unclassified)
sodium oxybate: GABBR2 (agonist; mechanism of action; gpcr); GABBR1 (agonist; mechanism of action; gpcr)
phenibut: GABBR2 (agonist; mechanism of action; gpcr); GABBR1 (agonist; mechanism of action; gpcr)
baclofen: GABBR2 (agonist; mechanism of action; pIC50 7.46; gpcr); GABBR1 (agonist; mechanism of action; pIC50 7.46; gpcr); ADORA3 (pIC50 7.3; gpcr)
bromazepam: GABRA1 (ion channel); GABRG2 (ion channel); GABRB2 (ion channel)
clomethiazole: GABRA1 (ion channel); GABRG2 (ion channel); GABRB3 (ion channel)
methylphenobarbital: GABRA1 (ion channel); GABRG2 (ion channel); GABRB3 (ion channel)
eltanolone: GABRA1 (pIC50 7.301; ion channel); GABRG2 (pIC50 7.301; ion channel); GABRB2 (pIC50 7.301; ion channel)
desalkylflurazepam: GABRA1 (pIC50 8.699; ion channel); GABRG2 (pIC50 8.699; ion channel); GABRB2 (pIC50 8.699; ion channel)
secbutabarbital: GABRA1 (positive allosteric modulator; mechanism of action; ion channel); GABRG2 (positive allosteric modulator; mechanism of action; ion channel); GABRB2 (positive allosteric modulator; mechanism of action; ion channel)
clobazam: GABRA1 (positive allosteric modulator; mechanism of action; ion channel); GABRG2 (positive allosteric modulator; mechanism of action; ion channel); GABRB2 (positive allosteric modulator; mechanism of action; ion channel)
prazepam: GABRA1 (positive allosteric modulator; mechanism of action; ion channel); GABRG2 (positive allosteric modulator; mechanism of action; ion channel); GABRB2 (positive allosteric modulator; mechanism of action; ion channel)
thiopental: GABRA1 (positive allosteric modulator; mechanism of action; ion channel); GABRG2 (positive allosteric modulator; mechanism of action; ion channel); GABRB2 (positive allosteric modulator; mechanism of action; ion channel)
butalbital: GABRA1 (positive allosteric modulator; mechanism of action; ion channel); GABRG2 (positive allosteric modulator; mechanism of action; ion channel); GABRB3 (positive allosteric modulator; mechanism of action; ion channel)
methyprylon: GABRA1 (positive allosteric modulator; mechanism of action; ion channel); GABRG2 (positive allosteric modulator; mechanism of action; ion channel); GABRB3 (positive allosteric modulator; mechanism of action; ion channel)
nitrazepam: GABRA1 (positive allosteric modulator; mechanism of action; pEC50 8; ion channel); GABRG2 (positive allosteric modulator; mechanism of action; pEC50 8; ion channel); GABRB2 (positive allosteric modulator; mechanism of action; pEC50 8; ion channel)
oxazepam: GABRA1 (positive allosteric modulator; mechanism of action; pIC50 7.745; ion channel); GABRG2 (positive allosteric modulator; mechanism of action; pIC50 7.745; ion channel); GABRB3 (positive allosteric modulator; mechanism of action; pIC50 7.745; ion channel)
lorazepam: GABRA1 (positive allosteric modulator; mechanism of action; pIC50 8.456; ion channel); GABRG2 (positive allosteric modulator; mechanism of action; pIC50 8.456; ion channel); GABRB3 (positive allosteric modulator; mechanism of action; pIC50 8.456; ion channel)
ethchlorvynol: GABRA1 (positive modulator; mechanism of action; ion channel); GABRG2 (positive modulator; mechanism of action; ion channel); GABRB3 (positive modulator; mechanism of action; ion channel)
glutethimide: GABRA1 (positive modulator; mechanism of action; ion channel); GABRG2 (positive modulator; mechanism of action; ion channel); GABRB3 (positive modulator; mechanism of action; ion channel)
cenobamate: GABRA4 (allosteric modulator; pEC50 4.38; ion channel); GABRA6 (allosteric modulator; pEC50 4.24; ion channel)
